DNA replication checkpoint signaling
Candida tropicalis MYA-3404, Gene Ontology annotations

A signal transduction process that contributes to a DNA replication checkpoint, that prevents the initiation of nuclear division until DNA replication is complete, thereby ensuring that progeny inherit a full complement of the genome.

Identifier: GO:0000076
Synonyms: DNA replication checkpoint; signal transduction involved in DNA replication checkpoint
Parent terms: is a DNA integrity checkpoint signaling
Aspect: biological process
Evidence codes: IEA electronic annotation

Genes annotated directly (1):
- GIN1 (chromatin-modulating protein): acts upstream of or within, IEA
